# CREM (cAMP responsive element modulator) (part 4 of 4)

Organism: Homo sapiens
Source: TFLink, small- and large-scale evidence

Targets, continued:
SLC25A40, SLC25A42, SLC25A44, SLC25A45, SLC25A46, SLC25A47, SLC25A48, SLC25A5, SLC25A51, SLC25A53, SLC25A6, SLC26A1, SLC26A11, SLC26A2, SLC26A4, SLC26A5, SLC26A6, SLC27A1, SLC27A2, SLC27A4, SLC27A5, SLC29A1, SLC29A2, SLC29A3, SLC2A1,
SLC2A11, SLC2A12, SLC2A13, SLC2A14, SLC2A2, SLC2A3, SLC2A4, SLC2A4RG, SLC2A5, SLC2A6, SLC2A8, SLC2A9, SLC30A1, SLC30A5, SLC30A6, SLC30A7, SLC30A9, SLC31A1, SLC31A2, SLC33A1, SLC33A2, SLC34A1, SLC34A3, SLC35A1, SLC35A2,
SLC35A3, SLC35A4, SLC35A5, SLC35B1, SLC35B2, SLC35B3, SLC35B4, SLC35C1, SLC35D1, SLC35D4, SLC35E1, SLC35E2A, SLC35E2B, SLC35E3, SLC35E4, SLC35F2, SLC35F3, SLC35F5, SLC35F6, SLC35G1, SLC35G2, SLC35G6, SLC35H1, SLC36A1, SLC36A4,
SLC37A1, SLC37A2, SLC37A3, SLC38A1, SLC38A10, SLC38A11, SLC38A12, SLC38A2, SLC38A3, SLC38A5, SLC38A6, SLC38A7, SLC38A8, SLC38A9, SLC39A1, SLC39A10, SLC39A11, SLC39A13, SLC39A14, SLC39A3, SLC39A4, SLC39A6, SLC39A7, SLC39A8, SLC39A9,
SLC3A2, SLC40A1, SLC41A1, SLC41A2, SLC41A3, SLC43A1, SLC43A2, SLC43A3, SLC44A1, SLC44A4, SLC45A1, SLC45A2, SLC45A4, SLC46A3, SLC47A1, SLC48A1, SLC49A3, SLC49A4, SLC4A1AP, SLC4A2, SLC4A3, SLC4A4, SLC4A7, SLC4A8, SLC50A1,
SLC51A, SLC51B, SLC52A2, SLC52A3, SLC5A11, SLC5A2, SLC5A3, SLC5A5, SLC5A6, SLC60A1, SLC60A2, SLC66A1, SLC66A2, SLC66A3, SLC67A1, SLC67A1-AS, SLC67A2, SLC68A1, SLC6A12, SLC6A14, SLC6A16, SLC6A19, SLC6A6, SLC6A8, SLC6A9,
SLC71A1, SLC71A2, SLC71A3P, SLC75A1, SLC7A1, SLC7A11, SLC7A4, SLC7A5, SLC7A6, SLC7A6OS, SLC7A7, SLC7A8, SLC7A9, SLC8A2, SLC8B1, SLC9A1, SLC9A2, SLC9A5, SLC9A6, SLC9A8, SLC9B1, SLC9B2, SLC9D1, SLCO2B1, SLCO3A1,
SLCO4A1, SLF1, SLF2, SLFN11, SLFN12, SLFN12L, SLFN13, SLFN5, SLIRP, SLIRP-OT1, SLITRK5, SLK, SLMAP, SLTM, SLU7, SLX4, SLX4IP, SLX9, SMAD1, SMAD2, SMAD3, SMAD4, SMAD5, SMAD6, SMAD7,
SMAD9, SMAGP, SMAP1, SMAP2, SMARCA1, SMARCA2, SMARCA4, SMARCA5, SMARCAD1, SMARCAL1, SMARCB1, SMARCC1, SMARCC2, SMARCD1, SMARCD2, SMARCD3, SMC1A, SMC2, SMC3, SMC4, SMC5, SMC6, SMCHD1, SMCO1, SMCO4,
SMCR8, SMDT1, SMG1, SMG5, SMG6, SMG7, SMG8, SMG9, SMIM1, SMIM10, SMIM10L1, SMIM10L2A, SMIM10L2B, SMIM12, SMIM13, SMIM14, SMIM15, SMIM19, SMIM20, SMIM24, SMIM26, SMIM30, SMIM36, SMIM5, SMIM7,
SMIM8, SMKR1, SMLR1, SMNDC1, SMO, SMOX, SMPD1, SMPD2, SMPD3, SMPD4, SMS, SMTN, SMU1, SMUG1, SMURF1, SMURF2, SMYD2, SMYD3, SMYD4, SMYD5, SNAI1, SNAI3, SNAP23, SNAP25, SNAP29,
SNAP47, SNAP91, SNAPC1, SNAPC2, SNAPC3, SNAPC4, SNAPC5, SNAPIN, SNCB, SNCG, SND1, SNED1, SNF8, SNIP1, SNN, SNPH, SNRK, SNRNP200, SNRNP25, SNRNP27, SNRNP35, SNRNP40, SNRNP48, SNRNP70, SNRPA,
SNRPA1, SNRPB, SNRPB2, SNRPC, SNRPD1, SNRPD2, SNRPD3, SNRPE, SNRPF, SNRPG, SNRPN, SNTA1, SNTB2, SNTG1, SNU13, SNUPN, SNURF, SNW1, SNX1, SNX10, SNX11, SNX12, SNX13, SNX14, SNX15,
SNX16, SNX17, SNX18, SNX19, SNX2, SNX21, SNX22, SNX25, SNX27, SNX29, SNX3, SNX30, SNX32, SNX33, SNX4, SNX5, SNX8, SNX9, SOAT1, SOCS1, SOCS2, SOCS3, SOCS4, SOCS5, SOCS6,
SOCS7, SOD1, SOD2, SOD3, SOHLH2, SON, SORBS1, SORBS2, SORBS3, SORD, SORL1, SORT1, SOS1, SOS2, SOST, SOSTDC1, SOWAHC, SOWAHD, SOX12, SOX18, SOX30, SOX6, SOX7, SOX9, SP1,
SP100, SP110, SP140, SP140L, SP2, SP3, SP4, SP5, SP6, SP7, SP8, SPA17, SPACA3, SPACA5, SPACA6, SPACA9, SPACDR, SPAG1, SPAG16, SPAG17, SPAG4, SPAG5, SPAG6, SPAG7, SPAG8,
SPAG9, SPART, SPAST, SPATA1, SPATA12, SPATA13, SPATA2, SPATA20, SPATA24, SPATA2L, SPATA31A6, SPATA31G1, SPATA31H1, SPATA32, SPATA33, SPATA4, SPATA6, SPATA6L, SPATA7, SPATC1, SPATC1L, SPATS2, SPATS2L, SPC24, SPC25,
SPCS1, SPCS2, SPCS3, SPDEF, SPDL1, SPDYC, SPECC1, SPECC1L, SPEF1, SPEG, SPEN, SPESP1, SPG11, SPG21, SPG7, SPHK1, SPHK2, SPI1, SPIB, SPICE1, SPIN1, SPIN2B, SPIN3, SPIN4, SPINDOC,
SPINK2, SPINK4, SPINK5, SPINT2, SPIRE1, SPIRE2, SPMAP2L, SPMIP3, SPMIP4, SPMIP8, SPN, SPNS1, SPNS2, SPO11, SPOCD1, SPOCK1, SPOCK2, SPOP, SPOPL, SPOUT1, SPPL2A, SPPL2B, SPPL3, SPR, SPRED1,
SPRED2, SPRED3, SPRING, SPRR2A, SPRTN, SPRY1, SPRY2, SPRYD3, SPRYD4, SPRYD7, SPSB2, SPSB3, SPTA1, SPTAN1, SPTB, SPTBN1, SPTBN4, SPTBN5, SPTLC1, SPTLC2, SPTLC3, SPTSSA, SPTY2D1, SQLE, SQSTM1,
SRA1, SRARP, SRBD1, SRCAP, SRCIN1, SRD5A1, SRD5A3, SREBF1, SREBF2, SREK1, SREK1IP1, SRF, SRFBP1, SRGAP1, SRGAP2, SRGAP2C, SRGAP3, SRGN, SRI, SRM, SRP14, SRP19, SRP54, SRP68, SRP72,
SRP9, SRPK1, SRPK3, SRPRA, SRPRB, SRR, SRRD, SRRM1, SRRM2, SRRM3, SRRM4, SRRM5, SRRT, SRSF1, SRSF10, SRSF11, SRSF2, SRSF3, SRSF4, SRSF5, SRSF6, SRSF7, SRSF8, SRSF9, SRXN1,
SS18, SS18L1, SS18L2, SSB, SSBP1, SSBP2, SSBP3, SSBP4, SSC4D, SSC5D, SSH1, SSH2, SSMEM1, SSNA1, SSR1, SSR2, SSR3, SSR4, SSRP1, SSTR2, SSTR3, SSTR5, SSU72, SSUH2, SSX1,
SSX2IP, SSX3, ST13, ST14, ST18, ST20, ST3GAL1, ST3GAL2, ST3GAL3, ST3GAL4, ST3GAL5, ST3GAL6, ST6GAL1, ST6GALNAC1, ST6GALNAC4, ST6GALNAC6, ST7, ST7L, ST8SIA1, ST8SIA4, ST8SIA6, STAG1, STAG2, STAG3, STAM,
STAM2, STAMBP, STAP1, STAP2, STAR, STARD10, STARD3, STARD3NL, STARD4, STARD5, STARD6, STARD7, STARD8, STARD9, STAT1, STAT2, STAT3, STAT4, STAT5B, STAT6, STAU1, STAU2, STC2, STEAP1, STEAP1B,
STEAP3, STEEP1, STH, STIL, STIM1, STIM2, STIMATE, STIMATE-MUSTN1, STING1, STIP1, STK10, STK11, STK11IP, STK16, STK17A, STK17B, STK25, STK26, STK3, STK32B, STK32C, STK33, STK35, STK36, STK38,
STK38L, STK4, STK40, STKLD1, STMN1, STMN3, STMN4, STMP1, STN1, STOM, STOML1, STOML2, STON2, STOX1, STPG1, STPG2, STRA6, STRADA, STRADB, STRAP, STRBP, STRIP1, STRIP2, STRN, STRN3,
STRN4, STT3A, STT3B, STUB1, STUM, STX10, STX11, STX12, STX16, STX16-NPEPL1, STX18, STX1A, STX1B, STX2, STX3, STX4, STX5, STX6, STX7, STX8, STXBP1, STXBP2, STXBP3, STXBP4, STXBP5,
STXBP5L, STYK1, STYX, STYXL1, SUB1, SUCLA2, SUCLG1, SUCLG2, SUCNR1, SUCO, SUDS3, SUFU, SUGCT, SUGP1, SUGP2, SUGT1, SULF2, SULT1A2, SULT1C4, SULT2A1, SULT2B1, SULT4A1, SULT6B1, SUMF1, SUMF2,
SUMO1, SUMO2, SUMO3, SUN1, SUN2, SUN3, SUOX, SUPT16H, SUPT20H, SUPT3H, SUPT4H1, SUPT5H, SUPT6H, SUPT7L, SUPV3L1, SURF1, SURF2, SURF4, SURF6, SUSD1, SUSD3, SUSD4, SUSD6, SUV39H1, SUV39H2,
SUZ12, SV2B, SVBP, SVIL, SVIP, SVOP, SWAP70, SWI5, SWSAP1, SWT1, SYAP1, SYBU, SYCE2, SYCE3, SYCN, SYCP2, SYCP2L, SYDE2, SYF2, SYK, SYMPK, SYN1, SYNCRIP, SYNDIG1L, SYNE1,
SYNE2, SYNGAP1, SYNGR1, SYNGR2, SYNGR3, SYNGR4, SYNJ1, SYNJ2, SYNJ2BP, SYNJ2BP-COX16, SYNPO, SYNPO2, SYNRG, SYP, SYPL1, SYS1, SYS1-DBNDD2, SYT10, SYT11, SYT17, SYT3, SYT5, SYT7, SYT8, SYTL1,
SYTL2, SYTL3, SYTL4, SYTL5, SYVN1, SZRD1, SZT2, TAB1, TAB2, TAB3, TACC1, TACC3, TACO1, TACR1, TACR2, TACSTD2, TADA1, TADA2B, TADA3, TAF1, TAF10, TAF11, TAF12, TAF13, TAF15,
TAF1A, TAF1B, TAF1C, TAF1D, TAF2, TAF3, TAF4, TAF4B, TAF5, TAF5L, TAF6, TAF6L, TAF7, TAF8, TAF9, TAF9B, TAFA2, TAFA3, TAFA4, TAFAZZIN, TAGAP, TAGLN2, TAL1, TALDO1, TAMALIN,
TAMM41, TANC1, TANGO2, TANGO6, TANK, TAOK1, TAOK2, TAOK3, TAP1, TAP2, TAPBP, TAPBPL, TAPT1, TARBP1, TARBP2, TARDBP, TARS1, TARS2, TARS3, TAS1R1, TAS2R14, TASL, TASOR, TASOR2, TASP1,
TATDN1, TATDN2, TATDN3, TAX1BP1, TAX1BP3, TBC1D1, TBC1D10A, TBC1D10B, TBC1D10C, TBC1D12, TBC1D13, TBC1D14, TBC1D15, TBC1D16, TBC1D17, TBC1D19, TBC1D2, TBC1D20, TBC1D22A, TBC1D22B, TBC1D23, TBC1D24, TBC1D25, TBC1D2B, TBC1D31,
TBC1D32, TBC1D4, TBC1D5, TBC1D7, TBC1D8, TBC1D8B, TBC1D9, TBC1D9B, TBCA, TBCB, TBCC, TBCCD1, TBCD, TBCE, TBCEL, TBCK, TBK1, TBL1X, TBL1XR1, TBL2, TBL3, TBP, TBPL1, TBR1, TBX1,
TBX10, TBX18, TBX20, TBX21, TBX3, TBX4, TBX6, TBXA2R, TBXAS1, TCAF1, TCAF2, TCAF2C, TCAIM, TCAP, TCEA1, TCEA2, TCEAL1, TCEAL8, TCEAL9, TCEANC, TCEANC2, TCERG1, TCF12, TCF19, TCF25,
TCF3, TCF4, TCF7, TCF7L1, TCF7L2, TCFL5, TCHP, TCIM, TCIRG1, TCN1, TCOF1, TCP1, TCP11L1, TCP11L2, TCTA, TCTN1, TCTN2, TCTN3, TDG, TDH, TDP1, TDP2, TDRD10, TDRD3, TDRD7,
TDRKH, TEAD1, TEAD2, TEAD3, TEAD4, TEC, TECPR1, TECPR2, TECR, TEDC1, TEDC2, TEF, TEFM, TEKT1, TEKT3, TELO2, TEN1, TENT2, TENT4A, TENT4B, TENT5A, TENT5B, TENT5C, TEP1, TEPSIN,
TERF1, TERF2, TERF2IP, TES, TESC, TESK1, TESK2, TESMIN, TESPA1, TET1, TET2, TET3, TEX10, TEX11, TEX14, TEX15, TEX19, TEX2, TEX22, TEX261, TEX29, TEX30, TEX38, TEX44, TEX50,
TEX9, TF, TFAM, TFAP2A, TFAP4, TFB1M, TFB2M, TFCP2, TFCP2L1, TFDP1, TFDP2, TFE3, TFEB, TFF1, TFG, TFIP11, TFPT, TFR2, TFRC, TG, TGDS, TGFA, TGFB1, TGFB2, TGFB3,
TGFBI, TGFBR2, TGFBR3, TGFBRAP1, TGIF1, TGIF2, TGIF2-RAB5IF, TGM2, TGM5, TGOLN2, TGS1, TH, THADA, THAP1, THAP10, THAP11, THAP12, THAP2, THAP3, THAP4, THAP5, THAP6, THAP7, THAP8, THAP9,
THBD, THBS2, THBS3, THBS4, THEM4, THEM6, THG1L, THNSL1, THOC1, THOC2, THOC3, THOC5, THOC6, THOC7, THOP1, THPO, THRAP3, THRB, THRSP, THSD8, THTPA, THUMPD1, THUMPD2, THUMPD3, THYN1,
TIA1, TIAL1, TICAM1, TICAM2, TICRR, TIFA, TIGAR, TIGD1, TIGD2, TIGD3, TIGD4, TIGD5, TIGD6, TIGD7, TIGIT, TIMCC, TIMELESS, TIMM10, TIMM10B, TIMM13, TIMM17A, TIMM17B, TIMM21, TIMM22, TIMM23,
TIMM23B, TIMM29, TIMM44, TIMM50, TIMM8A, TIMM8B, TIMM9, TIMMDC1, TIMP1, TINAG, TINAGL1, TINCR, TINF2, TIPARP, TIPE1, TIPE2, TIPIN, TIPRL, TJAP1, TJP1, TJP2, TJP3, TK1, TK2, TKFC,
TKT, TLCD1, TLCD2, TLCD3A, TLCD3B, TLCD4, TLCD4-RWDD3, TLCD5, TLDC2, TLE1, TLE2, TLE3, TLE4, TLE5, TLE6, TLK1, TLK2, TLL2, TLN1, TLN2, TLNRD1, TLR1, TLR10, TLR5, TLR6,
TLR7, TLR9, TM2D1, TM2D2, TM2D3, TM4SF1, TM4SF19, TM4SF5, TM6SF1, TM7SF2, TM7SF3, TM9SF1, TM9SF2, TM9SF3, TM9SF4, TMA16, TMA7, TMBIM1, TMBIM4, TMBIM6, TMC4, TMC6, TMC7, TMC8, TMCC1,
TMCC2, TMCC3, TMCO1, TMCO2, TMCO6, TMED1, TMED10, TMED2, TMED3, TMED4, TMED5, TMED7, TMED8, TMED9, TMEFF1, TMEM101, TMEM102, TMEM106B, TMEM106C, TMEM107, TMEM108, TMEM109, TMEM11, TMEM114, TMEM115,
TMEM116, TMEM117, TMEM120A, TMEM120B, TMEM121, TMEM121B, TMEM123, TMEM126A, TMEM126B, TMEM127, TMEM128, TMEM129, TMEM130, TMEM131, TMEM131L, TMEM132A, TMEM132B, TMEM134, TMEM135, TMEM138, TMEM140, TMEM141, TMEM143, TMEM144, TMEM145,
TMEM147, TMEM14A, TMEM14B, TMEM14C, TMEM150A, TMEM150B, TMEM154, TMEM156, TMEM158, TMEM160, TMEM161A, TMEM161B, TMEM164, TMEM165, TMEM167A, TMEM167B, TMEM168, TMEM169, TMEM17, TMEM170A, TMEM170B, TMEM175, TMEM177, TMEM179B, TMEM18,
TMEM181, TMEM183A, TMEM184A, TMEM184B, TMEM184C, TMEM185B, TMEM186, TMEM187, TMEM191B, TMEM191C, TMEM198, TMEM200A, TMEM200B, TMEM201, TMEM203, TMEM204, TMEM205, TMEM208, TMEM209, TMEM212, TMEM214, TMEM216, TMEM217, TMEM218, TMEM219,
TMEM221, TMEM222, TMEM223, TMEM229B, TMEM230, TMEM231, TMEM232, TMEM233, TMEM234, TMEM237, TMEM238, TMEM242, TMEM243, TMEM245, TMEM247, TMEM248, TMEM25, TMEM250, TMEM254, TMEM255A, TMEM255B, TMEM256, TMEM256-PLSCR3, TMEM258, TMEM259,
TMEM260, TMEM263, TMEM266, TMEM267, TMEM268, TMEM33, TMEM35B, TMEM38A, TMEM39A, TMEM39B, TMEM41A, TMEM41B, TMEM42, TMEM43, TMEM44, TMEM45A, TMEM50B, TMEM51, TMEM52, TMEM53, TMEM59, TMEM59L, TMEM60, TMEM62, TMEM63A,
TMEM63B, TMEM64, TMEM65, TMEM67, TMEM68, TMEM69, TMEM70, TMEM74B, TMEM78, TMEM79, TMEM80, TMEM82, TMEM86A, TMEM87A, TMEM87B, TMEM8B, TMEM9, TMEM91, TMEM92, TMEM94, TMEM95, TMEM97, TMEM9B, TMF1, TMIE,
TMIGD3, TMLHE, TMOD1, TMOD2, TMOD3, TMPO, TMPPE, TMPRSS11F, TMPRSS4, TMPRSS9, TMSB10, TMSB15A, TMSB15B, TMSB4X, TMT1B, TMTC2, TMTC3, TMTC4, TMUB1, TMUB2, TMX1, TMX2, TMX3, TMX4, TNC,
TNF, TNFAIP1, TNFAIP2, TNFAIP3, TNFAIP6, TNFAIP8, TNFRSF10A, TNFRSF10B, TNFRSF10C, TNFRSF10D, TNFRSF12A, TNFRSF13B, TNFRSF13C, TNFRSF17, TNFRSF18, TNFRSF19, TNFRSF1A, TNFRSF1B, TNFRSF21, TNFRSF8, TNFRSF9, TNFSF12, TNFSF13B, TNFSF14, TNFSF4,
TNFSF8, TNFSF9, TNIK, TNIP1, TNIP2, TNIP3, TNK1, TNK2, TNKS, TNKS2, TNNC1, TNNI2, TNNI3, TNNI3K, TNNT1, TNPO1, TNPO2, TNPO3, TNRC18, TNRC6A, TNRC6B, TNRC6C, TNS1, TNS2, TNS3,
TNS4, TNXB, TOB1, TOB2, TOE1, TOGARAM1, TOLLIP, TOM1, TOM1L1, TOM1L2, TOMM20, TOMM20L, TOMM22, TOMM34, TOMM40, TOMM40L, TOMM5, TOMM6, TOMM7, TOMM70, TONSL, TOP1, TOP1MT, TOP2A, TOP2B,
TOP3A, TOP3B, TOP6BL, TOPBP1, TOPORS, TOR1A, TOR1AIP1, TOR1AIP2, TOR1B, TOR2A, TOR4A, TOX, TOX4, TP53, TP53BP1, TP53BP2, TP53INP1, TP53INP2, TP53RK, TP63, TP73, TPCN1, TPCN2, TPD52, TPD52L1,
TPD52L2, TPGS1, TPGS2, TPH2, TPI1, TPK1, TPM1, TPM2, TPM3, TPM4, TPMT, TPP1, TPP2, TPPP2, TPPP3, TPR, TPRA1, TPRG1L, TPRKB, TPRN, TPRX1, TPST1, TPST2, TPT1, TPX2,
TRA2A, TRA2B, TRABD, TRABD2A, TRABD2B, TRADD, TRAF1, TRAF2, TRAF3, TRAF3IP3, TRAF4, TRAF5, TRAF6, TRAF7, TRAFD1, TRAIP, TRAJ10, TRAJ11, TRAJ12, TRAJ18, TRAJ19, TRAJ21, TRAJ22, TRAJ23, TRAJ27,
TRAJ28, TRAJ31, TRAJ32, TRAJ33, TRAJ34, TRAJ35, TRAJ41, TRAJ42, TRAJ44, TRAJ45, TRAJ46, TRAJ47, TRAJ48, TRAJ49, TRAJ52, TRAJ54, TRAJ6, TRAJ7, TRAK1, TRAK2, TRAM1, TRAM2, TRAP1, TRAPPC1, TRAPPC10,
TRAPPC11, TRAPPC12, TRAPPC13, TRAPPC14, TRAPPC2, TRAPPC2B, TRAPPC2L, TRAPPC3, TRAPPC4, TRAPPC5, TRAPPC6A, TRAPPC6B, TRAPPC8, TRAPPC9, TRAV1-2, TRAV13-2, TRAV16, TRAV18, TRAV2, TRAV3, TRAV4, TRAV40, TRAV41, TRAV8-2, TRBV13,
TRBV14, TRBV20-1, TRBV6-1, TRBV7-2, TRBV7-4, TRBV9, TRDJ1, TRDMT1, TRDV3, TREM1, TREML1, TREML2, TRERF1, TREX1, TREX2, TRGV1, TRGV3, TRGV5, TRGV9, TRIAP1, TRIB1, TRIB2, TRIB3, TRIM11, TRIM13,
TRIM14, TRIM16, TRIM16L, TRIM22, TRIM23, TRIM24, TRIM25, TRIM26, TRIM27, TRIM28, TRIM31, TRIM32, TRIM33, TRIM35, TRIM37, TRIM38, TRIM39, TRIM4, TRIM40, TRIM41, TRIM44, TRIM45, TRIM46, TRIM47, TRIM5,
TRIM52, TRIM54, TRIM55, TRIM56, TRIM58, TRIM59, TRIM6, TRIM6-TRIM34, TRIM62, TRIM63, TRIM65, TRIM66, TRIM67, TRIM68, TRIM69, TRIM7, TRIM8, TRIO, TRIOBP, TRIP10, TRIP11, TRIP12, TRIP13, TRIP4, TRIP6,
TRIQK, TRIR, TRIT1, TRMO, TRMT1, TRMT10A, TRMT10B, TRMT10C, TRMT11, TRMT112, TRMT13, TRMT1L, TRMT2A, TRMT2B, TRMT44, TRMT5, TRMT6, TRMT61A, TRMT61B, TRMU, TRNAU1AP, TRNP1, TRNT1, TROAP, TRPA1,
TRPC1, TRPC4AP, TRPC7, TRPM2, TRPM4, TRPM7, TRPS1, TRPT1, TRPV2, TRPV3, TRRAP, TRUB1, TRUB2, TSACC, TSC1, TSC2, TSC22D1, TSC22D2, TSC22D3, TSC22D4, TSEN15, TSEN2, TSEN34, TSEN54, TSFM,
TSG101, TSGA10, TSHR, TSHZ1, TSHZ3, TSLIG1, TSLIG2, TSLIG3A, TSLIG3B, TSLIG3C, TSLP, TSN, TSNARE1, TSNAX, TSNAX-DISC1, TSNAXIP1, TSPAN1, TSPAN10, TSPAN12, TSPAN13, TSPAN14, TSPAN15, TSPAN17, TSPAN18, TSPAN3,
TSPAN31, TSPAN32, TSPAN4, TSPAN8, TSPO2, TSPOAP1, TSPYL1, TSPYL2, TSPYL4, TSPYL5, TSPYL6, TSR1, TSR2, TSR3, TSSC4, TSSK3, TSSK6, TST, TSTD1, TSTD2, TSTD3P, TTBK1, TTBK2, TTC1, TTC12,
TTC13, TTC14, TTC16, TTC17, TTC19, TTC21A, TTC21B, TTC22, TTC23, TTC23L, TTC27, TTC3, TTC31, TTC32, TTC33, TTC38, TTC39A, TTC39C, TTC4, TTC5, TTC6, TTC7A, TTC7B, TTC8, TTC9,
TTC9B, TTC9C, TTF1, TTF2, TTI1, TTI2, TTK, TTL, TTLL1, TTLL10, TTLL11, TTLL12, TTLL13, TTLL4, TTLL5, TTLL7, TTLL9, TTPAL, TTR, TTYH2, TTYH3, TUBA1A, TUBA1B, TUBA1C, TUBA3C,
TUBA4A, TUBA4B, TUBAL3, TUBB, TUBB2A, TUBB3, TUBB4A, TUBB4B, TUBB6, TUBD1, TUBE1, TUBG1, TUBGCP2, TUBGCP3, TUBGCP5, TUBGCP6, TUFM, TUFT1, TULP2, TULP3, TULP4, TUSC2, TUT1, TUT4, TUT7,
TVP23A, TVP23B, TVP23C, TWF1, TWF2, TWNK, TWSG1, TXK, TXLNA, TXLNB, TXLNG, TXN, TXN2, TXNDC11, TXNDC12, TXNDC15, TXNDC16, TXNDC17, TXNDC2, TXNDC5, TXNDC9, TXNIP, TXNL1, TXNL4A, TXNL4B,
TXNRD1, TXNRD2, TYK2, TYMP, TYMS, TYRO3, TYROBP, TYSND1, TYW1, TYW1B, TYW2, TYW3, TYW5, TZMP1, U2AF1, U2AF1L4, U2AF2, U2SURP, UACA, UAP1, UAP1L1, UBA1, UBA2, UBA3, UBA52,
UBA6, UBA7, UBAC1, UBAC2, UBALD1, UBALD2, UBAP1, UBAP2, UBAP2L, UBASH3A, UBASH3B, UBB, UBC, UBE2A, UBE2B, UBE2C, UBE2D1, UBE2D2, UBE2D3, UBE2D4, UBE2E1, UBE2E2, UBE2E3, UBE2F, UBE2F-SCLY,
UBE2G1, UBE2G2, UBE2H, UBE2I, UBE2J1, UBE2J2, UBE2K, UBE2L3, UBE2L5, UBE2L6, UBE2M, UBE2N, UBE2O, UBE2Q1, UBE2Q2, UBE2R2, UBE2S, UBE2T, UBE2V1, UBE2V2, UBE2W, UBE2Z, UBE3A, UBE3B, UBE3C,
UBE3D, UBE4A, UBE4B, UBFD1, UBIAD1, UBL3, UBL4A, UBL5, UBL7, UBLCP1, UBN1, UBN2, UBOX5, UBP1, UBQLN1, UBQLN2, UBQLN3, UBQLN4, UBR1, UBR2, UBR3, UBR4, UBR5, UBR7, UBTD1,
UBTD2, UBTF, UBXN1, UBXN10, UBXN11, UBXN2A, UBXN2B, UBXN4, UBXN6, UBXN7, UBXN8, UCHL3, UCHL5, UCK1, UCK2, UCKL1, UCP2, UCP3, UEVLD, UFC1, UFD1, UFL1, UFM1, UFSP1, UFSP2,
UGCG, UGDH, UGGT1, UGGT2, UGP2, UGT1A6, UGT2A3, UGT2B10, UGT2B4, UGT2B7, UGT8, UHMK1, UHRF1, UHRF2, UIMC1, ULBP1, ULBP2, ULK1, ULK2, ULK3, ULK4, UMAD1, UMODL1, UMPS, UNC119B,
UNC13A, UNC13B, UNC13D, UNC45A, UNC50, UNC5A, UNC5B, UNC5C, UNC5CL, UNC79, UNC80, UNC93B1, UNCX, UNG, UNK, UNKL, UPF1, UPF2, UPF3A, UPF3B, UPK3BL1, UPP1, UPP2, UPRT, UQCC1,
UQCC2, UQCC3, UQCC4, UQCC5, UQCC6, UQCR10, UQCR11, UQCRB, UQCRC1, UQCRC2, UQCRH, UQCRQ, URB1, URB2, URGCP, URGCP-MRPS24, URI1, URM1, UROD, UROS, USB1, USE1, USF1, USF2, USF3,
USH1G, USHBP1, USO1, USP1, USP10, USP11, USP12, USP13, USP14, USP15, USP16, USP19, USP2, USP20, USP21, USP22, USP24, USP25, USP27X, USP28, USP3, USP30, USP31, USP32, USP33,
USP34, USP35, USP36, USP37, USP38, USP39, USP4, USP40, USP42, USP44, USP45, USP46, USP47, USP48, USP49, USP5, USP51, USP53, USP54, USP6NL, USP7, USP8, USP9X, USPL1, UST,
UTP11, UTP14A, UTP15, UTP18, UTP20, UTP23, UTP25, UTP3, UTP4, UTP6, UTRN, UTS2B, UTS2R, UVRAG, UVSSA, UXS1, UXT, VAC14, VAMP1, VAMP2, VAMP3, VAMP4, VAMP5, VAMP7, VAMP8,
VANGL1, VANGL2, VAPA, VAPB, VARS1, VARS2, VASH1, VASH2, VASN, VASP, VAV1, VAV2, VAV3, VAX2, VBP1, VCAM1, VCAN, VCF1, VCF2, VCL, VCP, VCPIP1, VCPKMT, VDAC1, VDAC2,
VDAC3, VDR, VEGFA, VENTX, VEZF1, VEZT, VGF, VGLL4, VHL, VIL1, VILL, VIM, VIPAS39, VIPR1, VIRMA, VKORC1, VKORC1L1, VLDLR, VMA12, VMA21, VMA22, VMAC, VMP1, VNN2, VNN3P,
VOPP1, VPS11, VPS13A, VPS13B, VPS13C, VPS13D, VPS16, VPS18, VPS25, VPS26A, VPS26B, VPS26C, VPS28, VPS29, VPS33A, VPS33B, VPS35, VPS35L, VPS36, VPS37A, VPS37B, VPS37C, VPS37D, VPS39, VPS41,
VPS45, VPS4A, VPS4B, VPS50, VPS51, VPS52, VPS53, VPS54, VPS72, VPS8, VPS9D1, VRK1, VRK2, VRK3, VRTN, VSIG10, VSIG10L, VSIG8, VSIR, VSTM2L, VSTM4, VSTM5, VTA1, VTI1A, VTI1B,
VTN, VWA1, VWA3B, VWA5A, VWA5B2, VWA7, VWA8, VWC2, VWC2L, VWDE, WAC, WAPL, WARS1, WARS2, WAS, WASF1, WASF2, WASF3, WASHC2A, WASHC2C, WASHC3, WASHC4, WASHC5, WASL, WBP1,
WBP11, WBP1L, WBP2, WBP2NL, WBP4, WDCP, WDFY1, WDFY2, WDFY4, WDHD1, WDPCP, WDR1, WDR11, WDR12, WDR13, WDR18, WDR19, WDR20, WDR24, WDR25, WDR26, WDR27, WDR3, WDR31, WDR33,
WDR35, WDR36, WDR37, WDR38, WDR4, WDR41, WDR43, WDR44, WDR45, WDR45B, WDR46, WDR47, WDR48, WDR5, WDR53, WDR54, WDR55, WDR59, WDR5B, WDR6, WDR62, WDR7, WDR70, WDR73, WDR74,
WDR75, WDR76, WDR77, WDR81, WDR82, WDR83, WDR83OS, WDR86, WDR87, WDR89, WDR90, WDR91, WDR97, WDSUB1, WDTC1, WEE1, WFDC3, WFDC5, WFS1, WHAMM, WHR1, WHRN, WIPF1, WIPF2, WIPF3,
WIPI1, WIPI2, WIZ, WNK1, WNK3, WNK4, WNT1, WNT10A, WNT2B, WNT3, WNT7A, WNT9A, WNT9B, WRAP53, WRAP73, WRN, WRNIP1, WSB1, WSB2, WSCD2, WT1, WTAP, WWC2, WWC3, WWOX,
WWP1, WWTR1, XAB2, XBP1, XIAP, XK, XKR6, XKR7, XKR9, XPA, XPC, XPNPEP1, XPNPEP3, XPO1, XPO4, XPO5, XPO6, XPO7, XPOT, XPR1, XRCC1, XRCC2, XRCC3, XRCC4, XRCC5,
XRCC6, XRN1, XRN2, XRRA1, XTBD1, XXYLT1, XYLB, XYLT1, XYLT2, YAE1, YAF2, YAP1, YARS1, YARS2, YBEY, YBX1, YBX2, YBX3, YDJC, YEATS2, YEATS4, YES1, YIF1A, YIF1B, YIPF1,
YIPF2, YIPF3, YIPF4, YIPF5, YIPF6, YIPF7, YJEFN3, YJU2, YJU2B, YKT6, YLPM1, YME1L1, YOD1, YPEL1, YPEL2, YPEL3, YPEL4, YPEL5, YRDC, YTHDC1, YTHDC2, YTHDF1, YTHDF2, YTHDF3, YWHAB,
YWHAE, YWHAG, YWHAH, YWHAQ, YWHAZ, YY1, YY1AP1, ZAP70, ZAR1L, ZBBX, ZBED1, ZBED11, ZBED3, ZBED4, ZBED5, ZBED6, ZBED8, ZBED8L, ZBP1, ZBTB1, ZBTB10, ZBTB11, ZBTB12, ZBTB14, ZBTB17,
ZBTB18, ZBTB2, ZBTB20, ZBTB21, ZBTB22, ZBTB24, ZBTB25, ZBTB26, ZBTB3, ZBTB32, ZBTB33, ZBTB34, ZBTB35, ZBTB37, ZBTB38, ZBTB4, ZBTB40, ZBTB41, ZBTB42, ZBTB43, ZBTB44, ZBTB45, ZBTB46, ZBTB47, ZBTB48,
ZBTB49, ZBTB5, ZBTB6, ZBTB7A, ZBTB7B, ZBTB8A, ZBTB8B, ZBTB9, ZC2HC1A, ZC2HC1C, ZC3H10, ZC3H11A, ZC3H11D, ZC3H12A, ZC3H12C, ZC3H12D, ZC3H13, ZC3H14, ZC3H15, ZC3H18, ZC3H3, ZC3H4, ZC3H6, ZC3H7A, ZC3H7B,
ZC3H8, ZC3HAV1, ZC3HAV1L, ZC3HC1, ZC4H2, ZCCHC10, ZCCHC12, ZCCHC13, ZCCHC14, ZCCHC17, ZCCHC2, ZCCHC24, ZCCHC4, ZCCHC7, ZCCHC8, ZCCHC9, ZCRB1, ZCWPW1, ZCWPW2, ZDBF2, ZDHHC1, ZDHHC12, ZDHHC13, ZDHHC14, ZDHHC16,
ZDHHC18, ZDHHC19, ZDHHC2, ZDHHC20, ZDHHC21, ZDHHC24, ZDHHC3, ZDHHC4, ZDHHC5, ZDHHC6, ZDHHC7, ZDHHC8, ZDHHC9, ZEB1, ZEB2, ZER1, ZFAND1, ZFAND2A, ZFAND2B, ZFAND3, ZFAND4, ZFAND5, ZFAND6, ZFAT, ZFC3H1,
ZFHX2, ZFHX3, ZFP1, ZFP14, ZFP2, ZFP3, ZFP30, ZFP36, ZFP36L1, ZFP36L2, ZFP37, ZFP41, ZFP62, ZFP69, ZFP69B, ZFP82, ZFP90, ZFP91, ZFP91-CNTF, ZFP92, ZFPL1, ZFPM1, ZFPM2, ZFR, ZFR2,
ZFTA, ZFTRAF1, ZFX, ZFYVE1, ZFYVE16, ZFYVE19, ZFYVE21, ZFYVE26, ZFYVE27, ZFYVE28, ZFYVE9, ZGPAT, ZGRF1, ZHX1, ZHX1-C8orf76, ZHX2, ZHX3, ZIC2, ZIC4, ZIK1, ZIM2, ZKSCAN1, ZKSCAN2, ZKSCAN3, ZKSCAN4,
ZKSCAN5, ZKSCAN7, ZKSCAN8, ZMAT1, ZMAT2, ZMAT3, ZMAT5, ZMIZ1, ZMIZ2, ZMPSTE24, ZMYM1, ZMYM2, ZMYM3, ZMYM4, ZMYM5, ZMYM6, ZMYND10, ZMYND12, ZMYND15, ZMYND19, ZMYND8, ZNF10, ZNF100, ZNF101, ZNF106,
ZNF107, ZNF112, ZNF114, ZNF117, ZNF12, ZNF121, ZNF132, ZNF133, ZNF134, ZNF136, ZNF138, ZNF14, ZNF140, ZNF141, ZNF142, ZNF143, ZNF146, ZNF148, ZNF154, ZNF155, ZNF16, ZNF160, ZNF165, ZNF169, ZNF17,
ZNF174, ZNF175, ZNF177, ZNF18, ZNF180, ZNF181, ZNF182, ZNF184, ZNF185, ZNF189, ZNF19, ZNF195, ZNF197, ZNF2, ZNF20, ZNF200, ZNF202, ZNF205, ZNF207, ZNF211, ZNF212, ZNF213, ZNF214, ZNF215, ZNF217,
ZNF219, ZNF221, ZNF222, ZNF223, ZNF224, ZNF225, ZNF226, ZNF227, ZNF229, ZNF23, ZNF230, ZNF232, ZNF233, ZNF234, ZNF235, ZNF236, ZNF239, ZNF24, ZNF248, ZNF25, ZNF250, ZNF251, ZNF253, ZNF254, ZNF256,
ZNF257, ZNF26, ZNF260, ZNF263, ZNF264, ZNF266, ZNF267, ZNF268, ZNF273, ZNF274, ZNF275, ZNF276, ZNF277, ZNF280A, ZNF280B, ZNF280C, ZNF280D, ZNF281, ZNF282, ZNF283, ZNF284, ZNF285, ZNF286A, ZNF286B, ZNF292,
ZNF296, ZNF3, ZNF30, ZNF300, ZNF302, ZNF304, ZNF311, ZNF316, ZNF317, ZNF318, ZNF319, ZNF32, ZNF320, ZNF321P, ZNF322, ZNF324, ZNF324B, ZNF326, ZNF329, ZNF331, ZNF333, ZNF335, ZNF337, ZNF33A, ZNF33B,
ZNF34, ZNF343, ZNF345, ZNF346, ZNF347, ZNF35, ZNF350, ZNF354A, ZNF354B, ZNF358, ZNF366, ZNF367, ZNF37A, ZNF382, ZNF383, ZNF384, ZNF385A, ZNF391, ZNF394, ZNF395, ZNF396, ZNF397, ZNF398, ZNF404, ZNF407,
ZNF408, ZNF41, ZNF410, ZNF414, ZNF416, ZNF417, ZNF418, ZNF419, ZNF420, ZNF423, ZNF425, ZNF426, ZNF428, ZNF429, ZNF43, ZNF430, ZNF431, ZNF432, ZNF436, ZNF438, ZNF439, ZNF44, ZNF440, ZNF441, ZNF443,
ZNF444, ZNF445, ZNF446, ZNF449, ZNF45, ZNF451, ZNF460, ZNF461, ZNF470, ZNF473, ZNF48, ZNF480, ZNF484, ZNF485, ZNF487, ZNF488, ZNF490, ZNF491, ZNF493, ZNF496, ZNF497, ZNF500, ZNF501, ZNF502, ZNF503,
ZNF506, ZNF507, ZNF510, ZNF511, ZNF511-PRAP1, ZNF512, ZNF512B, ZNF513, ZNF514, ZNF516, ZNF517, ZNF518A, ZNF519, ZNF521, ZNF524, ZNF526, ZNF527, ZNF528, ZNF529, ZNF530, ZNF532, ZNF540, ZNF543, ZNF544, ZNF546,
ZNF547, ZNF548, ZNF549, ZNF550, ZNF551, ZNF552, ZNF554, ZNF555, ZNF557, ZNF558, ZNF559, ZNF560, ZNF561, ZNF562, ZNF563, ZNF564, ZNF565, ZNF566, ZNF567, ZNF568, ZNF569, ZNF57, ZNF570, ZNF571, ZNF572,
ZNF573, ZNF574, ZNF575, ZNF576, ZNF578, ZNF579, ZNF580, ZNF581, ZNF582, ZNF583, ZNF584, ZNF585A, ZNF585B, ZNF586, ZNF587, ZNF587B, ZNF589, ZNF592, ZNF593, ZNF594, ZNF596, ZNF597, ZNF598, ZNF599, ZNF600,
ZNF605, ZNF606, ZNF607, ZNF608, ZNF609, ZNF610, ZNF611, ZNF613, ZNF614, ZNF615, ZNF616, ZNF619, ZNF620, ZNF621, ZNF622, ZNF623, ZNF624, ZNF626, ZNF627, ZNF628, ZNF629, ZNF630, ZNF638, ZNF639, ZNF641,
ZNF644, ZNF646, ZNF649, ZNF652, ZNF653, ZNF654, ZNF655, ZNF658, ZNF660, ZNF664, ZNF665, ZNF667, ZNF668, ZNF669, ZNF670, ZNF670-ZNF695, ZNF671, ZNF672, ZNF674, ZNF675, ZNF677, ZNF678, ZNF680, ZNF681, ZNF682,
ZNF683, ZNF684, ZNF687, ZNF688, ZNF689, ZNF69, ZNF691, ZNF692, ZNF695, ZNF696, ZNF697, ZNF699, ZNF7, ZNF70, ZNF700, ZNF703, ZNF705EP, ZNF706, ZNF707, ZNF708, ZNF709, ZNF71, ZNF710, ZNF711, ZNF713,
ZNF714, ZNF717, ZNF718, ZNF721, ZNF724, ZNF726, ZNF732, ZNF736, ZNF738, ZNF74, ZNF740, ZNF746, ZNF747, ZNF749, ZNF75A, ZNF75D, ZNF76, ZNF761, ZNF764, ZNF765, ZNF766, ZNF768, ZNF77, ZNF770, ZNF771,
ZNF772, ZNF773, ZNF774, ZNF775, ZNF776, ZNF778, ZNF780A, ZNF780B, ZNF781, ZNF782, ZNF783, ZNF784, ZNF785, ZNF786, ZNF787, ZNF789, ZNF79, ZNF790, ZNF791, ZNF792, ZNF799, ZNF8, ZNF800, ZNF805, ZNF808,
ZNF81, ZNF813, ZNF814, ZNF816, ZNF821, ZNF823, ZNF827, ZNF829, ZNF83, ZNF830, ZNF836, ZNF837, ZNF839, ZNF84, ZNF841, ZNF843, ZNF844, ZNF846, ZNF850, ZNF852, ZNF862, ZNF865, ZNF875, ZNF878, ZNF879,
ZNF880, ZNF888, ZNF891, ZNF91, ZNF92, ZNF93, ZNFX1, ZNG1A, ZNG1B, ZNG1C, ZNG1E, ZNHIT1, ZNHIT2, ZNHIT3, ZNHIT6, ZNRD2, ZNRF1, ZNRF2, ZNRF3, ZP3, ZPBP2, ZPR1, ZRANB2, ZRANB3, ZRSR2,
ZSCAN10, ZSCAN12, ZSCAN16, ZSCAN18, ZSCAN2, ZSCAN20, ZSCAN21, ZSCAN22, ZSCAN23, ZSCAN25, ZSCAN26, ZSCAN29, ZSCAN30, ZSCAN31, ZSCAN32, ZSCAN5A, ZSCAN9, ZSWIM1, ZSWIM3, ZSWIM4, ZSWIM5, ZSWIM6, ZSWIM7, ZSWIM8, ZSWIM9,
ZUP1, ZW10, ZWILCH, ZWINT, ZXDB, ZXDC, ZYG11A, ZYG11B, ZYX, ZZEF1, ZZZ3
